calcium ion homeostasis (GO:0055074)
Danio rerio, FishEnrichr library GO Biological Process GeneRIF Predicted zscore

Set type: genes predicted for the term from their co-expression with genes already linked to it

Genes (83):
- ackr3b (atypical chemokine receptor 3b)
- acvrl1 (activin A receptor like type 1)
- ajuba (ajuba LIM protein)
- akt2 (AKT serine/threonine kinase 2)
- amotl2a (angiomotin like 2a)
- atp1a1a.2 (ATPase Na+/K+ transporting subunit alpha 1a, tandem duplicate 2)
- canx (calnexin)
- cav1 (caveolin 1)
- cd2ap (CD2 associated protein)
- clcn2c (chloride voltage-gated channel 2c)
- col12a1a (collagen, type XII, alpha 1a)
- col12a1b (collagen, type XII, alpha 1b)
- col18a1a (collagen type XVIII alpha 1 chain a)
- col1a1b (collagen, type I, alpha 1b)
- creb3l2 (cAMP responsive element binding protein 3 like 2)
- ctnna1 (catenin alpha 1)
- ctsk (cathepsin K)
- dusp6 (dual specificity phosphatase 6)
- ephb4b (eph receptor B4b)
- erbb2 (erb-b2 receptor tyrosine kinase 2)
- erbb3a (erb-b2 receptor tyrosine kinase 3a)
- fn1a (fibronectin 1a)
- foxi3a (forkhead box I3a)
- foxq1b (forkhead box Q1b)
- fzd2 (frizzled class receptor 2)
- gna12a (G protein subunit alpha 12a)
- grhl1 (grainyhead like transcription factor 1)
- grna (granulin a)
- havcr1 (hepatitis A virus cellular receptor 1)
- hspg2 (heparan sulfate proteoglycan 2)
- ifi30a (IFI30 lysosomal thiol reductase a)
- igf2b (insulin like growth factor 2b)
- il4r.1 (interleukin 4 receptor, tandem duplicate 1)
- il6st (interleukin 6 cytokine family signal transduce)
- inppl1a (inositol polyphosphate phosphatase like 1a)
- ism1 (isthmin 1)
- itgb1a (integrin subunit beta 1a)
- jupa (junction plakoglobin a)
- kitlga (kit ligand a)
- krt8 (keratin 8)
- lamb1a (laminin subunit beta 1a)
- ltbp3 (latent transforming growth factor beta binding protein 3)
- lum (lumican)
- lyn (LYN proto-oncogene, Src family tyrosine kinase)
- mafba (MAF bZIP transcription factor Ba)
- mcamb (melanoma cell adhesion molecule b)
- mmp14b (matrix metallopeptidase 14b (membrane-inserted))
- mmp2 (matrix metallopeptidase 2)
- mpeg1.1 (macrophage expressed 1, tandem duplicate 1)
- myh9a (myosin, heavy chain 9a, non-muscle)
- myo1cb (myosin Ic, paralog b)
- net1 (neuroepithelial cell transforming 1)
- npc1 (Niemann-Pick disease, type C1)
- pak2a (p21 protein (Cdc42/Rac)-activated kinase 2a)
- pard6gb (par-6 family cell polarity regulator gamma b)
- pax9 (paired box 9)
- pdgfrb (platelet-derived growth factor receptor, beta polypeptide)
- pitpnaa (phosphatidylinositol transfer protein, alpha a)
- pkd2 (polycystic kidney disease 2)
- plod1a (procollagen-lysine, 2-oxoglutarate 5-dioxygenase 1a)
- plxnb2a.1 (plexin b2a, tandem duplicate 1)
- ppp2r3a (protein phosphatase 2, regulatory subunit B'', alpha)
- prpf8 (pre-mRNA processing factor 8)
- ptpn6 (protein tyrosine phosphatase non-receptor type 6)
- rab11a (RAB11a, member RAS oncogene family)
- rgs2 (regulator of G protein signaling 2)
- rock2a (rho-associated, coiled-coil containing protein kinase 2a)
- sdc2 (syndecan 2)
- slc20a1b (solute carrier family 20 member 1b)
- slc7a7 (solute carrier family 7 member 7)
- smad1 (SMAD family member 1)
- sparc (secreted protein, acidic, cysteine-rich (osteonectin))
- stat3 (signal transducer and activator of transcription 3 (acute-phase response factor))
- sulf1 (sulfatase 1)
- tnfrsf1a (tumor necrosis factor receptor superfamily, member 1a)
- trpv1 (transient receptor potential cation channel, subfamily V, member 1)
- vclb (vinculin b)
- vdac2 (voltage-dependent anion channel 2)
- wls (Wnt ligand secretion mediator)
- wnt5b (wingless-type MMTV integration site family, member 5b)
- wwtr1 (WW domain containing transcription regulator 1)
- yap1 (Yes1 associated transcriptional regulator)
- ybx1 (Y box binding protein 1)
